PMC4859898 F4
Homo sapiens, Enrichr library PFOCR Pathways 2023

Study: PMC4859898
Set type: genes read from a pathway figure of a published paper
Resource: https://pfocr.wikipathways.org/

Genes (9):
- ELF3 (E74 like ETS transcription factor 3)
- RICTOR (RPTOR independent companion of MTOR complex 2)
- TSC2 (TSC complex subunit 2)
- RHEB (Ras homolog, mTORC1 binding)
- PCX
- EIF4B (eukaryotic translation initiation factor 4B)
- ATG13 (autophagy related 13)
- PC (pyruvate carboxylase)
- MTOR (mechanistic target of rapamycin kinase)
